small interparietal bone
Mus musculus, Mouse Genome Informatics, Mammalian Phenotype annotations of single-gene genotypes

reduced size of the bone of the cranium that lies above and anterior to the occipital bone in some mammals

Identifier: MP:0004384
Synonyms: decreased interparietal bone size; reduced interparietal bone size
Parent terms: is a abnormal interparietal bone morphology
Child terms with annotated genes: interparietal bone hypoplasia (5); thin interparietal bone (3)

Genes whose perturbation gives this phenotype (14):
- Bmp1 (bone morphogenetic protein 1): Bmp1<tm1Blh>/Bmp1<tm1Blh> PMID:8951074
- Bmper (BMP-binding endothelial regulator): Bmper<tm1Ysas>/Bmper<tm1Ysas> PMID:17035289; Bmper<tm2Ysas>/Bmper<tm2Ysas> PMID:17035289
- Chuk (conserved helix-loop-helix ubiquitous kinase): Chuk<tm1Mka>/Chuk<tm1Mka> PMID:10195896
- Dkk1 (dickkopf WNT signaling pathway inhibitor 1): Dkk1<tm1Lmgd>/Dkk1<tm1Lmgd> PMID:11702953
- Dlx5 (distal-less homeobox 5): Dlx5<tm1Jlr>/Dlx5<tm1Jlr> PMID:10433912
- Fgfr3 (fibroblast growth factor receptor 3): Fgfr3<tm1.1Aomw>/Fgfr3<tm1.1Aomw> PMID:19086028; Fgfr3<tm1.1Aomw>/Fgfr3<+> PMID:19086028
- Foxc2 (forkhead box C2): Foxc2<tm1Blh>/Foxc2<tm1Blh> PMID:9106663
- Mnt (max binding protein): Mnt<tm1.1Awb>/Mnt<tm1.1Awb> PMID:15028671
- Msx2 (msh homeobox 2): Msx2<tm1Rilm>/Msx2<tm1Rilm> PMID:10742104
- Pign (phosphatidylinositol glycan anchor biosynthesis, class N): Pign<m1Nisw>/Pign<m1Nisw> PMID:23213481
- Prkra (protein kinase, interferon inducible double stranded RNA dependent activator): Prkra<tm1Gcs>/Prkra<tm1Gcs> PMID:22194846
- Psip1 (PC4 and SFRS1 interacting protein 1): Psip1<Gt(betageo)1Hgs>/Psip1<Gt(betageo)1Hgs> PMID:16980622
- Rps6ka3 (ribosomal protein S6 kinase A3): Rps6ka3<tm1.1Kry>/Rps6ka3<tm1.1Kry> PMID:15109498; Rps6ka3<tm1.1Kry>/Rps6ka3<+> PMID:15109498; Rps6ka3<tm1.1Kry>/Y PMID:15109498
- Tgfb2 (transforming growth factor, beta 2): Tgfb2<tm1Doe>/Tgfb2<tm1Doe> PMID:9217007

Further genes annotated to more specific terms (8):
Tbx1, Gja1, Shh, Wdr19, Sc5d, Nell1, Runx2, Mn1
